Organism: Mus musculus
Source: Gene Ontology annotations
Aspect: molecular function
Evidence codes: IBA biological aspect of ancestor; IEA electronic annotation; IMP mutant phenotype; ISO sequence orthology; ISS sequence or structural similarity

Genes annotated directly (1):
- Mtrr (5-methyltetrahydrofolate-homocysteine methyltransferase reductase): enables, IMP (occurs in heart; occurs in brain; occurs in kidney; occurs in liver) PMID:17369066; IMP (part of cobalamin metabolic process) PMID:17369066; IEA; ISO; 3 more

GO term: [methionine synthase] reductase (NADPH) activity
Catalysis of the reaction: [methionine synthase]-cob(II)alamin + NADPH + H+ + S-adenosyl methionine = [methionine synthase]-methylcob(I)alamin + S-adenosylhomocysteine + NADP+.
Identifier: GO:0030586
Synonyms: [methionine synthase]-cobalamin methyltransferase (cob(II)alamin reducing) activity
Parent terms: is a oxidoreductase activity, acting on metal ions, NAD or NADP as acceptor
